Disease: infection-induced acute-onset axonal neuropathy
Species: Mus musculus
Database: Alliance of Genome Resources disease annotations
Description: A motor neuron disease characterized by acute onset of progressive muscle weakness and axonal sensorimotor neuropathy following an infection or febrile episode in infancy or early childhood that has material basis in homozygous or compound heterozygous mutation in the RCC1 gene on chromosome 1p35. Affected individuals may have progressive cerebral and cerebellar atrophy and may have recurrent episodes resulting in loss of ambulation, long-term ventilatory support, or early death.
Identifier: DOID:0070798
Synonyms: IIAAN
Parent terms: is a autosomal recessive disease; is a motor neuron disease; is a axonal neuropathy
Evidence codes: IEA electronic annotation

Associated genes (1):
- Rcc1 (regulator of chromosome condensation 1): implicated via orthology, IEA based on RCC1 (Hsa)
